Organism: Homo sapiens
Source: MSigDB 2026.2.Hs, GO biological process

Members (95):
- RAB39A (RAB39A, member RAS oncogene family)
- LACC1 (laccase domain multifunctional purine nucleosidase 1)
- ATP1A4 (ATPase Na+/K+ transporting subunit alpha 4)
- GPR39 (G protein-coupled receptor 39)
- SLC26A6 (solute carrier family 26 member 6)
- ADCY10 (adenylate cyclase 10)
- TCIRG1 (T cell immune regulator 1, ATPase H+ transporting V0 subunit a3)
- VMA12 (vacuolar ATPase assembly factor VMA12)
- ATP6V0C (ATPase H+ transporting V0 subunit c)
- VMA22 (vacuolar ATPase assembly factor VMA22)
- SLC7A11 (solute carrier family 7 member 11)
- LAMP1 (lysosome associated membrane protein 1)
- CHP1 (calcineurin like EF-hand protein 1)
- SLC9A5 (solute carrier family 9 member A5)
- SLC9A6 (solute carrier family 9 member A6)
- RAB20 (RAB20, member RAS oncogene family)
- SLC4A7 (solute carrier family 4 member 7)
- CFTR (CF transmembrane conductance regulator)
- SLC9A1 (solute carrier family 9 member A1)
- RAB7A (RAB7A, member RAS oncogene family)
- CLN6 (CLN6 transmembrane ER protein)
- CLN3 (CLN3 lysosomal/endosomal transmembrane protein, battenin)
- CLCN3 (Cl-/H+ antiporter 3)
- SLC4A1 (solute carrier family 4 member 1 (Diego blood group))
- TM9SF4 (transmembrane 9 superfamily member 4)
- ATP6V1A (ATPase H+ transporting V1 subunit A)
- ATP5F1B (ATP synthase F1 subunit beta)
- SLC26A3 (solute carrier family 26 member 3)
- ATP6V1H (ATPase H+ transporting V1 subunit H)
- ATP4B (ATPase H+/K+ transporting subunit beta)
- ATP6V0A4 (ATPase H+ transporting V0 subunit a4)
- ATP6V1B1 (ATPase H+ transporting V1 subunit B1)
- TMEM9 (transmembrane protein 9)
- SLC9A7 (solute carrier family 9 member A7)
- GPHRA (golgi pH regulator A)
- PDK2 (pyruvate dehydrogenase kinase 2)
- SLC9A4 (solute carrier family 9 member A4)
- SNAPIN (SNAP associated protein)
- ROGDI (rogdi atypical leucine zipper)
- RAB38 (RAB38, member RAS oncogene family)
- ATP6V0E2 (ATPase H+ transporting V0 subunit e2)
- DMXL1 (Dmx like 1)
- SLC4A8 (solute carrier family 4 member 8)
- ATP6AP2 (ATPase H+ transporting accessory protein 2)
- SLAMF8 (SLAM family member 8)
- ATP6V0D1 (ATPase H+ transporting V0 subunit d1)
- SLC26A4 (solute carrier family 26 member 4)
- SLC12A5 (solute carrier family 12 member 5)
- UBE3A (ubiquitin protein ligase E3A)
- SLC9A8 (solute carrier family 9 member A8)
- SLC11A1 (solute carrier family 11 member 1)
- AVPR1A (arginine vasopressin receptor 1A)
- ATP6V0B (ATPase H+ transporting V0 subunit b)
- DMXL2 (Dmx like 2)
- FASLG (Fas ligand)
- SLC9C1 (solute carrier family 9 member C1)
- SLC9A9 (solute carrier family 9 member A9)
- CA2 (carbonic anhydrase 2)
- CHP2 (calcineurin like EF-hand protein 2)
- SLC9C2 (solute carrier family 9 member C2 (putative))
- ATP6V0A2 (ATPase H+ transporting V0 subunit a2)
- SLC4A4 (solute carrier family 4 member 4)
- TPCN2 (two pore segment channel 2)
- SLC4A3 (solute carrier family 4 member 3)
- TESC (tescalcin)
- RNASEK (ribonuclease K)
- OCA2 (OCA2 melanosomal transmembrane protein)
- ATP6V0A1 (ATPase H+ transporting V0 subunit a1)
- GRN (granulin precursor)
- ATP6V0E1 (ATPase H+ transporting V0 subunit e1)
- SLC45A2 (solute carrier family 45 member 2)
- VMA21 (vacuolar ATPase assembly factor VMA21)
- SLC9A3 (solute carrier family 9 member A3)
- LAMP2 (lysosome associated membrane protein 2)
- PPT1 (palmitoyl-protein thioesterase 1)
- HVCN1 (hydrogen voltage gated channel 1)
- CLN5 (CLN5 lysosomal BMP synthase)
- ATP6V1B2 (ATPase H+ transporting V1 subunit B2)
- ATP6V1F (ATPase H+ transporting V1 subunit F)
- ATP6V0D2 (ATPase H+ transporting V0 subunit d2)
- SLC4A5 (solute carrier family 4 member 5)
- SLC4A9 (solute carrier family 4 member 9)
- AVP (arginine vasopressin)
- SLC9A2 (solute carrier family 9 member A2)
- CREG1 (cellular repressor of E1A stimulated genes 1)
- SLC9B1 (solute carrier family 9 member B1)
- ATP6V1D (ATPase H+ transporting V1 subunit D)
- TMEM175 (transmembrane protein 175)
- WDR7 (WD repeat domain 7)
- SLC4A10 (solute carrier family 4 member 10)
- PDK4 (pyruvate dehydrogenase kinase 4)
- SLC4A2 (solute carrier family 4 member 2)
- GPHRB (golgi pH regulator B)
- TMEM87A (transmembrane protein 87A)
- ATP6AP1 (ATPase H+ transporting accessory protein 1)

Gene list: GOBP_REGULATION_OF_PH
regulation of pH
Exact source: GO:0006885
